Organism: Mus musculus
Source: MSigDB 2026.2.Mm, Mammalian Phenotype Ontology

Members (17):
Osr1 Zfp36l1 Ryr2 Epo Pdpn Epor Flrt2 Des Ncoa6 Tgfbr3 Vcam1 Ep300 Abi1 Itga4 Tbx18 Baiap2 Speg

Set: MP_ABNORMAL_EPICARDIUM_MORPHOLOGY
any structural anomaly of the visceral layer of the pericardium that surrounds and attaches to all the surfaces of the heart
Exact source: MP:0003057
